Organism: Schizosaccharomyces pombe
Source: PomBase single-locus phenotype annotations

Genes whose perturbation gives this phenotype (1):
- atg7 (activating enzyme Atg7p): atg7delta (deletion, microscopy) PMID:26696398

Phenotype: increased protein localization to centromere during meiotic cell cycle
A cell phenotype in which the localization of a protein to the centromere of a chromosome is increased during the meiotic cell cycle.
Identifier: FYPO:0005598
Synonyms: increased protein localisation to centromere during meiotic cell cycle; increased protein localisation to chromosome, centromeric region during meiotic cell cycle; increased protein localization to chromosome, centric region during meiotic cell cycle; increased protein localization to chromosome, centromeric region during meiotic cell cycle
Parent terms: is a increased protein localization to centromere; is a abnormal protein localization to centromere during meiotic cell cycle
